# Fc receptor signaling pathway

Organism: Xenopus tropicalis
Source: Gene Ontology annotations
Aspect: biological process
Evidence codes: IEA electronic annotation

The series of molecular signals initiated by the binding of the Fc portion of an immunoglobulin to an Fc receptor on the surface of a target cell, and ending with the regulation of a downstream cellular process, e.g. transcription. The Fc portion of an immunoglobulin is its C-terminal constant region.

Genes annotated directly (1):
- kit (KIT proto-oncogene receptor tyrosine kinase): acts upstream of or within, IEA

Further genes annotated to more specific terms (1):
- fcer1g (Fc epsilon receptor Ig)

Identifier: GO:0038093
Synonyms: Fc receptor signalling pathway
Parent terms: is a immune response-regulating cell surface receptor signaling pathway
Child terms with annotated genes: Fc-gamma receptor signaling pathway (1); Fc-epsilon receptor signaling pathway (1)
